Organism: Drosophila melanogaster
Source: FlyEnrichr library GO Biological Process GeneRIF
Set type: genes linked to the term through PubMed papers that mention both

Genes (9):
- mTor (mechanistic Target of rapamycin)
- rumi (rumi)
- SREBP (Sterol regulatory element binding protein)
- Gp93 (Glycoprotein 93)
- 192347
- eys (eyes shut)
- Manf (Mesencephalic astrocyte-derived neurotrophic factor)
- N (Notch)
- Uggt (UDP-glucose-glycoprotein glucosyltransferase)

Set: protein folding in endoplasmic reticulum (GO:0034975)
